Organism: Rattus norvegicus
Source: Rat Genome Database disease ontology annotations
Evidence codes: ISO sequence orthology

Genes annotated directly (2):
- Evc (EvC ciliary complex subunit 1): ISO from CTD; ISO from OMIM; ISO from ClinVar PMID:10700184
- Evc2 (EvC ciliary complex subunit 2): ISO from CTD; ISO from OMIM; ISO from ClinVar PMID:12468274

Disease: Weyers acrofacial dysostosis
An acrofacial dysostosis characterized by dental anomalies, nail dystrophy, postaxial polydactyly, and mild short stature that has material basis in heterozygous mutation in the genes EVC2 or EVC on chromosome 4p16.2.
Identifier: DOID:0111571
Synonyms: acrodental dysostosis of Weyers; acrofacial dysostosis of Weyers; acrofacial dysostosis, Weyers type; Curry Hall syndrome; WAD; Weyers acrodental dysostosis
Parent terms: is a autosomal dominant disease; is a acrofacial dysostosis; is a Congenital Limb Deformities; is a Multiple Abnormalities; is a Tooth Abnormalities
